acute porphyria
Xenopus laevis, Alliance of Genome Resources disease annotations

A porphyria that has symptom abdominal pain, has symptom neuropathy, has symptom autonomic instability and has symptom psychosis.

Identifier: DOID:3133
Synonyms: acute porphyrias; hepatic porphyria
Parent terms: is a porphyria
Child terms with annotated genes: hereditary coproporphyria (1); erythropoietic protoporphyria (6); porphyria cutanea tarda (7); acute intermittent porphyria (3); variegate porphyria (1)
Evidence codes: IEA electronic annotation

Associated genes (2):
- alad.L (aminolevulinate dehydratase L homeolog): implicated via orthology, IEA based on ALAD (Hsa)
- alad.S (aminolevulinate dehydratase S homeolog): implicated via orthology, IEA based on ALAD (Hsa)

Further genes annotated to more specific terms (14):
urod.L, fech.L, clpx.L, cyp1a1.S, urod.S, gstm1.S, clpx.S, fech.S, ppox.L, hmbs.L, cyp1a1.L, cpox.L, alas2.S, alas2.L
